Organism: Mus musculus
Source: miEAA, miRBase Seed family mature

microRNAs (3):
mmu-miR-148a-3p, mmu-miR-148b-3p, mmu-miR-152-3p

microRNA set: CAGUGCA
